Organism: Rattus norvegicus
Source: Alliance of Genome Resources disease annotations
Evidence codes: IEA electronic annotation

Associated genes (1):
- Cyp11b3 (cytochrome P450, family 11, subfamily b, polypeptide 3): implicated via orthology, IEA based on CYP11B2 (Hsa)

Disease: corticosterone methyloxidase deficiency 1
An adrenal gland disease that is characterized by excessive amounts of sodium released in the urine, along with insufficient release of potassium in the urine, usually beginning in the first few weeks of life.
Identifier: DOID:0080626
Synonyms: 18-alpha hydroxylase deficiency; 18-hydroxylase deficiency; 18-oxidase deficiency; Aldosterone deficiency 1; Aldosterone deficiency due to defect in 18-hydroxylase; ALDOSTERONE DEFICIENCY DUE TO DEFECT IN STEROID 18-HYDROXYLASE
Parent terms: is a autosomal recessive disease; is a Hypoaldosteronism
